H3K4me3 embryonic fibroblast mm9
Mus musculus, Enrichr library ENCODE Histone Modifications 2015

Set type: genes marked by a histone modification in a cell type, from ChIP-seq
Resource: http://genome.ucsc.edu/ENCODE/downloads.html

Genes (2000):
Mrm2, Sike1, Slc22a21, Nudt14, Mrpl54, Alkbh2, Noazfp, Tnpo3, Cpm, Ppdpf, Brinp2, Prkn, Nek1, Mybbp1a, Ifitm3, Maff, Ythdc2, 4933401D09Rik, Cyb5r1, Dyrk3, Ticam1, Gdap1l1, Clgn, Dnaaf3, Pex7,
Dnm1, Borcs7, Wbp4, Pawr, Zfp933, Irf2bp1, Gusb, Dusp9, Dhrs11, Nkx6-2, Miga1, Foxred2, Sned1, Sema4g, Rsph3b, Ca12, Nup58, Tert, Lamtor2, Coa3, Saal1, Adck1, Psmg3, C1qtnf3, Dnah1,
Pygo2, Rmi2, Sytl4, Hs3st3a1, Ccdc28b, Gnaz, Rhpn1, Prr13, Capn5, Fra10ac1, Mtus2, Zfp873, Utp20, Zfp994, Exoc6, Tmem132a, Frem2, Rasgef1a, Lrrtm2, Smpd2, Msx2, Aph1c, Dctn3, Eef1akmt2, Cacnb2,
Mapkbp1, Chmp4c, Gpr165, Mettl28, Pcdhgb5, A930007I19Rik, 1700016H13Rik, Edc3, A930001C03Rik, Med21, Msh3, Rnh1, Etfb, Cops3, Atm, Flt3l, Scamp5, Lurap1, Kat8, Zfp40, Snx17, Marchf10, Cast, Mcrs1, Sppl2a,
Zfp82, Gse1, Nkx1-2, Gdnf, Aar2, Kcnk5, Flt3, Deptor, Cd46, Kpna6, Mcidas, Pfdn6, Ift52, Txndc12, Cdk1, Ctf1, Sat2, Filip1, Prrt3, Nt5c2, Vstm2a, Glrx2, Parp10, Sox7, Col4a3,
Acss3, Gatm, Abhd14b, Ercc1, Sncb, Cntrl, Rps6kb2, Nsl1, Tmem50b, Ddx10, Hmgcll1, Mixl1, Sowahd, Tmem120a, Fbln7, Nme5, Mir301, Zfp526, Eeig1, Gabrq, Slc13a5, Tgoln1, Kantr, Apba2, Duoxa2,
Utf1, Il15, Ccp110, Cib2, Dleu7, Dhfr, Nrg2, Tmem237, Gpr27, Atp6v1c2, D630003M21Rik, Carmil1, Serpinb9, Alg9, Enox2, Agbl2, Armh4, Armc2, A930012L18Rik, Mrnip, Fam171b, Ssh2, Or5m3b, Ccdc177, A230072C01Rik,
Col27a1, Dctpp1, Magoh, Calcrl, Htr4, 2610318N02Rik, Smkr1-ps, BC051628, Smim10l2a, Zfp27, Rwdd3, Zfp819, Drd1, Cstpp1, Kif15, Hoxc10, Pole4, Rbm11, Zic3, Eif2b1, Slc25a17, Gipc3, Mctp1, Slc35f2, Fut9,
Cabyr, Pole2, Gm4285, Helt, Gprin3, Phtf1, Tmem141, 9230116N13Rik, Vangl2, Haus3, Bmp7, 4930444P10Rik, Prss35, Rbak, Cyp2s1, 2610035D17Rik, Zfp59, Adam22, Dennd10, Npw, Hdac8, Rem1, Snai3, Mir707, Lrmda,
Cstf2, C130021I20Rik, Tcea3, Macrod1, Megf10, Cidea, Dscam, Tmem91, H3c6, Intu, Tnrc6a, Spag16, Eif3c, Gpr68, Mtnap1, Sec14l2, Myzap, Tent4b, Rbm46, Gpr156, Lhx2, Smarca5-ps, Mettl18, Rassf7, Sec11a,
Sv2a, Espn, Grid1, Hus1, Atoh1, Zbtb10, Wiz, Rpusd3, Smug1, A2m, Snx15, Ciart, Rgs2, Fmnl1, Cdc20, P3h2, Gpr162, Spata7, Sfswap, Tgm2, Fzd10os, Abcb1a, Zfp763, Nol10, Rab10os,
H2-T11-ps, Tiprl, Scn9a, Cnksr2, Slc5a8, Nrde2, Zfp572, LTO1, Umps, Gphr, Lrrc63, Naaa, Gdf1, Lyrm2, 1500012K07Rik, Gch1, E330013P04Rik, Slitrk1, Tnrc6b, AW046200, Agbl3, Ankrd33b, Trub2, Ccdc13, Nnat,
Galnt5, Cnksr1, Ccdc122, Bbs4, Ano3, Xpo1, Hspbp1, Tmem221, Plcxd3, Paip1, Ift22, Ppt2, Emc9, Cd55, Miso1, Ankrd45, Elf4, AA388235, Zc3hc1, Scyl2, Tafa1, Gins3, Gbx2, Zfp454, Tmem14a,
Mob3a, Setmar, Mepce, Flad1, Apela, Slc41a1, Hey1, Tars3, Ccne2, Stoml2, 6230400D17Rik, Mxd1, Tmco4, Atf7ip2, Trrap, Brd9, Tmem185b, Dpagt1, Actr3b, Zfp169, Mlxipl, Nvl, Rbm8a, Shcbp1l, Dhx38,
Hadh, Srek1ip1, Pop5, Gtf2h4, Tenm4, Grem1, Atp6v1e1, Ppic, Tnfaip8l3, Rps6ka5, Thtpa, Slc2a8, Syne3, Nfxl1, Mak, Il6ra, Jakmip3, Pcsk2, Top2a, Zfp984, Coxfa4l3, Dynlt1b, Matcap1, Nusap1, Cep41,
Ccdc40, Gm20257, Gorab, Lhx1os, Cpxm2, Nhlrc1, Hdhd3, H1f1, Gm16894, Sesn1, Dpp3, Zfp820, Cyp2j9, Slc7a11, Ift172, Susd5, Ralyl, Ddit4, Flywch2, Shisal2a, Cnnm1, Gpr83, Zfp808, Ldb2, BC053749,
Rps6kc1, Klf8, Surf6, Trmt44, Rab39b, Rps27, A630001G21Rik, Ncapd2, Lss, Ehhadh, Gas2, Snap47, Isg20, Slfn9, Vgll2, Echdc3, Abca1, Sbspon, Itga2, Gm14325, Extl1, Pear1, Olfml1, Chdh, Kank3,
Rad52, Pcolce2, Tmem119, Shcbp1, Capn7, Zfp429, Qrfpr, Wnt10a, Nmb, Liat1, Slc16a12, Mmd2, Ptges, Cdt1, Rgs4, Camta2, Ccdc57, Bhlhe41, Cdc6, Zfp948, Dlx3, Rab13, Slco2a1, 4933408J17Rik, Rsph9,
Sh2b2, Pabir2, Rpl39l, Ccdc191, Pnma1, Matcap2, Pts, Sass6, Trim23, Naga, Slc16a6, Cntn1, Sirt6, Rab9b, Lrfn3, 1810010H24Rik, Rab20, 2810429I04Rik, Zfp1003, Spink2, Gne, Aqp3, Efemp1, Tnfrsf13c, Zc3h12c,
Fam228b, Agbl4, St3gal6, Shc4, Napg, Sorbs2, Utp6, Trdmt1, Gdap1, Arfgef3, Zfp354a, Tomm6os, Gdap2, Slc60a2-ps2, Zfp286, Bscl2, Atp2b3, Gldn, Rfc3, Fntb, Mrps18a, Tmem121b, Nat2, Atp12a, Pdp2,
Hs3st1, Gpc2, Fbxo8, Slc16a2, Insc, Mettl4, Shq1, Ptpn3, Adora1, Slc17a9, Adat2, Mfap1b, Mtfr2, Ccdc85a, Slc25a53, Dph6, Rccd1, Aifm3, Polr2e, Gstm7, Nkx3-1, Zfp459, Dock6, Mrrf, Cutal,
Gm6787, Myo5b, Nipsnap3b, Gsto2, Slc2a4, Lims2, Arhgap8, Atp5f1e, Them6, Obi1, Kptn, Prpf3, Cers1, Pdzd11, Usp27x, Prxl2a, Ablim3, Myo7a, E2f2, Megf9, Lgmn, Vezt, Tmem170b, Pcdhgb8, Stx1a,
Rrp12, Itga8, Vps13c, Prokr1, Mir3081, Acot4, Rdh11, Cend1, Themis2, Arl5c, Mitf, Pacsin1, H2-Q4, Pierce2, Tmem209, Smoc1, Zfp935, Zfp619, Kank4, Atxn7l2, Etaa1, Clip3, Tubgcp6, Rsl1, Cox19,
Dph2, Snora7a, Wdr17, Pex11a, Coxfa4, Mir214, Ythdc1, 6430571L13Rik, Stk4, Lrrtm3, Nmt2, Ndufaf1, Atp8b5, Trpm6, Osgin1, Mc5r, BC028528, Tmt1a, Zcchc10, Tctn3, Thg1l, Chrdl1, Adamts17, Parp1, 1700028I16Rik,
Sgpp2, Neto1, Skor1, Itih2, Fam43b, Ppm1n, Jam2, Lrat, Cenpk, B4galnt3, Efna4, Marchf11, Ppfia2, Btd, Mcts2, Ap4s1, Cfap299, Zfp975, Pold3, Hrh3, Gm14322, Gsdme, Dnaaf2, Zfp410, Unc13b,
Fam53b, Yju2, Snrpd1, Cdip1, Rab34, Zkscan6, Lpcat1, Mxd3, Tlr5, Sin3a, 1810044D09Rik, Fam167a, Wdr38, Slc9b2, Cetn3, Pnpla2, Anapc10, Zfp938, Mrpl49, Pik3r5, Zpbp, Cdk5r2, Lhx6, Sct, Zbtb16,
Bsdc1, Pkp1, Zfp811, Epha4, Plek2, Necab2, Ccdc106, Bcap31, D17H6S53E, Mrpl43, Iqgap3, Pou3f4, Pa2g4, Pik3c3, Ndufb6, Pcdhga5, Trim41, Firre, Prcc, Pacrgl, Morc2a, Cnr1, Pllp, Mgst1, Tmem114,
Brf2, Slc33a2, Pcdhga1, Onecut1, Tomm34, Mei4, Med17, Napepld, Gba1, Tafa4, Pcdhga2, Mrps23, Tmbim4, Spdl1, Sf3b6, N4bp2l1, Selenbp1, Ifih1, Shoc2, Cfap36, Rgs22, Kansl2, Mst1r, Ksr2, Gstz1,
Cfdp1, Enpp5, Ntng1, Sstr4, AI506816, Rbbp6, Zgrf1, Cyb561d1, Slc16a14, Nkd2, Ccdc160, Kcnj11, Large1, Strip2, Kit, Rab7b, Fam98c, BC030867, Bkgd, Tex9, Dennd4a, Kcnh7, Ddx60, Gata3un, Alox12,
9430037G07Rik, Ccl2, Chlsn, Cfap69, Ifi44, Armc6, Kif11, Cfap20dc, Ccdc92, Cage1, Cimip5, Uqcc1, Isl2, Ryr1, Sema6d, Mtif2, Caap1, Platr22, Tmem68, Pcdhga6, Prim1, Coa7, B4galt7, Fbxl15, Faap24,
Ech1, Tvp23a, Tcaf2, 4933427E11Rik, Artn, Dffa, A930011G23Rik, Mppe1, Tcta, Arf2, Cdyl2, Ghdc, Clip1, Zfp248, Mertk, Npl, Mdga2, Gstm2, Nfatc2, Parp2, Gm16897, Stk26, Ifit1bl2, Nxph3, Exo1,
Dnajc4, Ints1, Zmynd15, Tfb1m, Cenpt, Mr1, Sox1ot, Sfrp4, AI429214, Cfap210, Zfp446, Orc1, Pcmtd2, Pole3, Mrap2, Ift56, Zfp11, Htr5b, St6galnac5, Nod1, Map3k15, Elmod3, 1700065D16Rik, Barx2, Naf1,
Csmd3, Dlg3, Zfp512b, Ahrr, Zfp951, 2810405F15Rik, Isl1, Paqr4, Gm11627, Spef1, Dapp1, Daw1, Bbs5, Spsb2, Galk2, Tap1, Sdhc, Atat1, Me3, Mterf4, Radx, Esyt3, Dpysl5, Chd2, Snx19,
Tigd3, Rps27rt, Cfap43, Llgl2, Fbxw4, Ocln, Lgi3, Endod1, Itpa, Arhgef28, Ppp1r42, Batf, H4c14, Mir1901, Mir210, H2-Ab1, Nphp1, Ankef1, Creg1, Kdr, Spdya, Cpne5, Lrpap1, Rabggta, Hspa4l,
Zfand6, Areg, Sgo2b, Mx2, Rbbp9, Aptx, Abt1, Aldh1a3, Prpf18, Eif2s3y, Lsamp, Tpm2, L1cam, Cdk15, Chchd3, Enkd1, Arhgap28, Hpse, Cdk5rap1, Tmem220, Spata4, Glb1l2, Kcns1, P2rx2, Npy2r,
Tex22, Tgfbi, Fsd1, Fam184b, Zfp85, Gm10033, Trappc11, Cdh13, Tlcd5, Ddx1, Xrcc3, Gstt2, Proser2, Il17d, Mis18bp1, Snord104, Col23a1, Hpdl, Efcab14, Dus3l, Epb41l4a, Eci3, Dym, Ess2, Bet1,
Rasgrf1, Plcd1, Bbs1, Snora24, Ddx46, Zkscan5, Hddc3, Sgcd, Mmab, Zfp369, Itm2b, Ereg, 0610040F04Rik, Pik3ap1, Zfp882, Gja5, Baiap2l1, Cmtr2, Trim9, Mturn, Nop58, Smap2, Nek5, Rab4b, Nmu,
Wdr55, Tnfsf9, Mrpl58, Gca, Ttll9, Nipal4, Mir330, Adgrv1, Acot13, Hdac10, Ppm1e, Haghl, 4931419H13Rik, Rcsd1, Sox21, Ttpa, Gbp2, Ppil2, Sh3bgrl2, Fam131c, Zfp874b, Ppp6r1, Msh2, Itpk1, Pkp2,
Nsun3, Prrg3, Tmcc2, Drd5, Isg15, Rad51ap2, Stt3a, Masp1, Dnajc28, Kif3a, Acaa1b, Lama3, D630023F18Rik, Asf1b, Foxd2os, Bst2, Trpa1, Cox16, Gm16596, FUT10, Zfp277, Prkra, Rbm3os, Insyn1, Syt10,
BC021891, Pja2, Rora, Pfdn1, Adamts15, Zfp109, B130024G19Rik, Cxcr4, Cdk20, Slc27a2, 4933406C10Rik, Cfap206, Taf1b, Ocel1, Plpp6, Plcg2, Clcn3, Polr3b, Ubash3b, Lrrc73, Tmem151a, Gm6034, Agfg2, Ccnt1, Nckap5,
Cacnb4, Eps8l2, Irag1, Birc3, Mterf2, Syt2, Shroom2, Lhx8, Vti1a, D130043K22Rik, Nkapl, Il4ra, Plpp7, Ptgis, Sowaha, Dhdh, Dtx4, Nhej1, Syne4, Cryz, Dgka, Tmem43, Rdh13, Rbfa, Spock1,
Inpp5b, Gsc, Syndig1l, Cep112, Xpo5, Nr3c2, Lpar4, Ino80c, Slc7a4, Bsn, Pik3r3, Nnmt, Frmd8, 1700030J22Rik, Gpc4, Tnfsf11, Mrpl42, Cxadr, Esr2, Fam161b, Atg10, Klrg2, Pak3, Rdh12, Chst5,
Fam98b, Sypl2, Pcdhb22, Zfp770, Cyb561, 4933431E20Rik, Slc26a11, Mlkl, Zfp760, Hif1an, Slain1, Olfml2a, Kcnh1, Cfap47, Ing4, Rnf182, Rims4, Ecm1, Dclk2, Wnt3a, Helz, E130304I02Rik, Zfp687, Pigh, Dcaf12l2,
4930555B11Rik, Cep72, Pcdhgb7, Efhb, Dpy19l3, Cwf19l2, Slc19a3, Castor2, Msl3l2, Atp2a3, Dnajc12, Cwf19l1, Gk5, Selenop, Ribc2, Ap1g2, Kif18b, Kif22, Zfr, Cops5, Zfp389, Bcl2l12, Zfp799, Tspyl5, Ggcx,
Zfp385b, Gprc5a, Kif6, Idh3a, Sord, Pyroxd1, Tfpt, Syt7, Ppil1, Mospd3, Pttg1ip, Kash5, Dio3os, Abcg4, Uckl1, Myom1, Tnfrsf14, Rai2, Smim43, Gna14, Zfp963, Nrarp, Samd9l, Fkbp7, Ism1,
Slc6a3, Churc1, Snord15a, Snrnp27, Gm13446, Shisal2b, Bvht, Rtl8a, Prim2, Nfatc2ip, Cc2d1a, Pcdhgb6, Zfp113, Pdzd4, Mcrip2, Zfp426, Dpm1, 1700120C14Rik, Nmral1, Lrrc27, Paf1, Eln, Rpp40, Mir199b, Rspo2,
Dnai3, Eva1c, C1ra, 1700101I11Rik, Loxl4, Sde2, Ccn3, Cyp4f16, Pcdhgb4, Cfap45, Tcte2, Pisd, Abcb6, Haspin, Pld6, Usp18, Lin28b, 2310069G16Rik, Gins1, Marveld3, Gm14169, Wnt1, Plekhh3, Rrp36, Fan1,
Irf4, 4930481A15Rik, Krcc1, Mlst8, Nr1h3, Prorsd1, Vcf2, Insl6, Rpp25, Cyb5r2, Slc25a27, Elovl3, Onecut3, Myo16, Znrd2, Ints6, Sox18, B430319G15Rik, Wdtc1, Sephs2, Atxn1, Gstm4, C87436, Mthfsl, Gpr4,
Kcnn4, Mab21l3, Tep1, Tonsl, Prok2, Efcab12, Rad23b, Rflna, Tec, Mpp7, Tmem179b, Scand1, Bspry, Cnih2, Ttc5, Akip1, Gm2897, Dapk2, Serf1, Pcdhga7, Usp15, Sack1d, Gpt2, Fndc3c1, Nol7,
Kyat1, Fancf, Tmem62, Cdh22, Mapre2, Eif5a, Rsph4a, Tacc2, Bik, Xpa, Kctd8, Zswim2, Sart3, Vill, Akap8, Tmem132d, Hoxd1, Dync2li1, Adcy7, Cyyr1, Alkbh1, Cyp27a1, Npas2, Smdt1, Nr1h2,
Pkia, Med20, Iqcb1, Dhtkd1, Cerkl, Fsip1, Pbk, Klhdc8a, 2310009B15Rik, Pcdhgc5, Fnbp1l, Olfml2b, Kank1, Zfp607a, Zfp939, AU041133, Slc25a14, Rab11fip1, Ifi211, Kif13b, Snx16, Gfm1, Trim56, Pxmp4, Hsd17b7,
Yju2b, Drd4, Dennd11, 9330175M20Rik, Usp3, Cox7a1, Gjb3, Itfg2, Cetn2, Peli3, Insrr, Mid1, Kti12, Cuedc2, Khdrbs2, Armc3, Ctr9, Nme6, Tagln3, Gstp1, Gsx1, Zswim9, Rsl1d1, Sertm1, Mphosph10,
Exosc1, Mir100hg, Ube3d, Sidt1, Prc1, Scnn1g, C130074G19Rik, Zfp773, Mmp19, Zfp456, Cenpm, Tab1, Foxo4, Zfp414, AK129341, Npy1r, Ago1, Kcnk10, Ppp2r1a, Qrfprl, Dab1, Pla2r1, Abca8b, Ufsp1, Nudt13,
Gm16551, Emx1, Gm13031, Lrriq1, Caskin1, Optn, Mbd1, Idh3g, Tmem129, Chl1, Ccdc91, Tmem140, Acot2, Brpf1, Supt20, Fis1, L3mbtl1, Cd1d1, Acss1, Gipc2, Phpt1, H60b, Pitx2, Gprc5c, Camk2b,
Itga9, Uxs1, Dnajc6, Slc9a9, St6gal2, Gpr155, Btbd8, Bloc1s1, Six3os1, Pcdhga10, Smg8, Rubcnl, Mroh5, Pparg, Uqcc2, Atosb, Zfp850, Cnnm2, Spef1l, Ywhaq, Lrig3, Dph1, Cfap263, Psmc6, Kcnt2,
Pde4dip, Mtmr7, Col7a1, Aatf, Tomt, Zc3hav1l, Acyp2, Cckbr, Stc2, Pdik1l, Klhl32, Adgrg2, Zbtb40, Cyp2r1, Nup62cl, Rab27a, Sugp2, Med12l, Bcl2l1, Spag1, Apool, Ccdc68, Trappc3, Mir1247, Ftsj3,
Fndc5, Syt16, Pcdh15, Oxsm, Alpl, Lca5, Sertad3, Dlat, Srgap3, Zfp738, Mmp15, Gm16845, Efhd1, Casp3, Bbs12, Mpi, Rcc2, Cenpw, Farsb, Emilin3, Il27ra, Rnf39, Ska3, Atp6v1h, Mir1893,
Cftr, Hs3st3b1, Rasl10a, Dusp26, Plppr5, Creb3l2, Tmem158, Sco2, Gemin8, Fadd, Wdr31, Ucp2, L3mbtl4, Rpf1, Mir128-2, A330041J22Rik, Ethe1, Sphkap, Dnah7a, Matk, Dusp2, Mir9-2, Ly75, Nipsnap1, Gfod2,
Syt14, Pon3, Lrfn1, Fads6, Irak4, Spc24, Lztfl1, Pex1, Jazf1, Prkch, D330023K18Rik, Fbxo41, Cpne7, Hs3st6, Alg14, Ivd, Minpp1, Fam151b, Tbce, Ndufb3, Kbtbd6, Phc3, Tmem38a, Pygb, Tceal5,
Rab6b, Sh3bp5, Gm20556, Acot1, Pm20d2, Ppp1r1b, Nemf, Mtrf1, Ilf2, Hnf4g, Praf2, Kcnj8, Smim30, Plekhh1, Tnfaip6, Ino80b, Tnfrsf21, Cyp46a1, Mvp, Mgat5b, Slc6a20a, Slc45a1, Fstl5, Slc7a8, Gsdmd,
Atf7ip, Mettl15, Epb41l5, Rassf6, Hint3, Igsf9, Tlr4, Rpl27a, Mir34b, Afap1l1, Csgalnact1, Zfp976, Mcm3, Drc1, Rhov, Cda, Dgki, Abcc3, Arhgdib, Dzip1, Npas3, Adra2a, Klhl13, Synpo2, Fam241b,
Borcs8, Map4k2, Slc35f3, Cerox1, Tbl2, Serinc5, Gabbr2, Lrrc3b, Dmac2, Ppl, Aplp2, Zfp868, Ppp1r14c, Mfap1a, Mks1, Drc2, Ap5s1, Tex26, Taco1, Wnt11, Dnaaf5, Atg12, Ubiad1, Plekhn1, Prpf40a,
St6galnac4, Penk, Zfp947, Hoxa13, Cr2, Fam13a, Prelid2, Igsf10, Gprasp2, Parp9, Tmem256, Pde1b, Parm1, Mir99ahg, Gm20754, Cygb, Hsd17b11, Ggnbp1, Pkhd1l1, Ebf4, Phf5a, Mff, Cav2, Polq, Rwdd2b,
Por, Usp40, Gria2, C1ql2, Lin7b, Akap8l, Slc49a3, Mfn2, Tfap2c, Gtf2a1, 4831440E17Rik, Nebl, Zfp354b, Hps1, Zfp729a, Tbc1d32, Abcc9, Pigo, Ccdc138, Prxl2b, Med11, Pih1d1, Zbtb3, Cfap58, Zcchc14,
Galc, Zfp457, 2310057M21Rik, Zdhhc1, Mrpl3, Ctu1, Ncaph, Zfp575, Cyp26a1, Kif5a, Oxa1l, Gm5087, Tmed4, Sf3a3, Scrn2, Gpr12, Dtx1, Ppp1r2-ps3, Dnaaf11, Commd10, Acat2, Mblac1, Gm973, Aifm1, Polr3c,
2310001H17Rik, Rbm20, Zmat4, Fgf5, Rnf113a1, Pgbd5, Ly96, Tril, Psmd13, Lhfpl7, Pycr1, Spata6l, Odf2l, Gal3st4, Psmd6, Serpinb6a, Lrfn4, Gtf2f1, Ccdc110, Scara3, Nol3, Wbp2, Zfp971, Gsta4, Ift70a1,
Pkdrej, Ephb3, Slc16a7, Snx32, Pdgfrl, Entrep3, 4632415L05Rik, Ssr2, Ca5b, Mkx, Gprasp3, Grwd1, Rnd1, Vash1, Ccdc43, Ca8, Snrnp200, Htra1, Comtd1, Hspbap1, Riok3, 4933404O12Rik, C2cd4c, Spata2l, Lipa,
Mctp2, Fam174c, Lzts3, B9d1, Hgh1, Tmem87b, Fdft1, Gabre, Hes6, Tns2, Pgap3, Dydc1, Fut1, Amer1, Zfp661, Gcgr, Lrrc14, Grik2, Gm15133, Polr3gl, Taf8, Slc18b1, Pcdhgb1, Cenatac, Zfp940,
D130017N08Rik, Akap5, Ap4e1, Ccdc167, Mettl14, Adap2, Alox15, Atp13a1, Gm9767, Snora26, P2ry1, 1700001L05Rik, Zfp764l1, A830018L16Rik, Trappc2b, Med6, Cth, Thada, Patj, Ogfod3, Zfp385a, Dcps, Antkmt, Usp53, Peg13,
Dnajc16, Capns1, Rab3d, Them7, Cpa6, Slc29a3, Zkscan16, Kcnb1, Mast1, Dusp22, Fkbpl, Tmem74, Chrac1, AI317395, Cdca5, Bche, Tbc1d13, Adgrg6, Mlh3, Tlr2, Tmem53, Crnkl1, Stn1, Mrpl32, Wdr45,
Ripply2, Carinh, Atp6v1a, Etv1, Tmem132e, H2-M3, Zfp108, 3110040N11Rik, Cyp4f39, Lpar3, Gal3st3, Rilpl2, Larp4b, Aldh5a1, E130006D01Rik, Col4a4, Mtln, Trp53bp1, Tal2, Zyg11a, Krt18, Ptrh1, Tbx18, Katnal2, Riok1,
D930020B18Rik, Slc52a3, Egflam, Mrpl33, Cfap77, Hdac11, Mmp28, Snord58b, Arpin, Zfp65, 9530080O11Rik, Agtr1b, Rpl4, Mrgprf, Slc41a2, Tmub1, Mrpl37, Abca6, AI464131, Ctsz, Mir9-1, Mphosph9, Ephb1, Abca3, 3010001F23Rik,
Zfp551, Acot11, Dpp7, Nmbr, Meis1, Sptb, Sowahb, Snrnp70, Emilin2, Hps3, Ccdc97, Eme1, Smtnl2, Rad51c, Aatk, Cyp4f13, Mkrn1, Htr1f, Ptk2b, Bdkrb2, Ldoc1, Mir199a-1, Sema4d, Zfp867, Hpgd,
Mrps18c, Trmt10b, Spon1, Ncapg, Zscan26, Iqcc, Trim15, Fchsd1, Aass, Slc22a17, Elapor2, 1700001G11Rik, Hydin, Chrm2, Zfp1008, Tpd52l2, P2ry2, Pcdhga4, Psmb1, Cryl1, Fhit, Chst7, B4galnt2, Mkln1, Gm11696,
Tsc22d1, Tube1, Cbr3, Itgbl1, Cass4, Gpr37, Ppp1r12a, Nans, Zfp810, Kcnj4, Nalf1, Hoxc11, Lancl1, Zfyve1, Gm14403, Tshz2, Gosr1, Rbsn, Uggt1, 4930447C04Rik, Bpgm, Cog7, Slfn8, Gtf2f2, Psme1,
Crmp1, Aldh16a1, Dffb, Smc3, Tmprss2, Ldaf1, Hfm1, Dkk1, Cgrrf1, Itgb4, Lgr5, Nup210, Zbtb21, Zim1, Nmt1, Tspan31, 9330158H04Rik, Exosc3, Anapc15, Ccdc30, Aldh1l1, C1galt1, Mir137, Snrpe, Glmn,
Lynx1, Atp5mc2, Abhd6, Cxcl1, Akain1, Sgk1, Polk, Far2, Bco2, Kiss1r, Ankrd26, 5730522E02Rik, Zfp455, Map7d3, Tbl3, Prps2, Plcd3, Zfp458, Mir574, Spp1, Slc38a6, Coq7, C1ql3, Gm5089, Zfp872,
Edar, Magi2, Spag4, Hoxa3, Fkbp14, Mycbpap, Dera, Zfp983, Gm16386, Rnf181, Gabrg1, Oplah, Tlcd4, Rab29, Arhgap21, Agpat3, Nfkbiz, Larp6, Ttc38, Rapgefl1, Dhdds, Hdx, Tspan18, Kctd16, Atf6,
Rnf141, Tmem63a, Gm10778, Kif24, Shroom3, Atp1b2, Prkcsh, Dgat2, Eda, Stk35os1, Timm9, Slc17a7, Tmed1, Cope, Slc43a3, Lratd1, Frmd5, Six3, Pgpep1l, Tcn2, Rpa3, Bid, Col14a1, 2610524H06Rik, Vat1l,
Rnaseh2a, Rtp4, Unc45a, Cldn1, Slc10a4-ps, Zfp563, Syngr3, Pdk4, Gm266, Plcb1, Slc67a2, Kcng3, Zfp235, Vwa2, Enpep, Gdf5, Ndufs8, Fbxo48, Eya1, Hacd4, Fas, Pop7, Gmds, Zfp114, Eaf2
